Organism: Homo sapiens
Source: Enrichr library Jensen TISSUES (part 5 of 5)
Set type: genes or proteins expressed in a tissue or cell type
Resource: http://tissues.jensenlab.org/

Genes, continued:
SPATA31G1, SPATA31H1, SPATA32, SPATA33, SPATA6, SPATA6L, SPATA7, SPATC1, SPATC1L, SPATS2, SPATS2L, SPC24, SPC25, SPCS1, SPCS2, SPCS3, SPDL1, SPDYC, SPDYE1, SPDYE2, SPDYE4, SPECC1, SPEF1, SPEF2, SPEG,
SPEN, SPG11, SPG21, SPG7, SPHK1, SPHK2, SPHKAP, SPI1, SPIC, SPICE1, SPIDR, SPIN1, SPIN2A, SPIN2B, SPIN3, SPIN4, SPINDOC, SPINK1, SPINK13, SPINK2, SPINK5, SPINK8, SPINK9, SPINT1, SPIRE1,
SPIRE2, SPMAP1, SPMIP10, SPMIP3, SPMIP6, SPMIP7, SPMIP8, SPN, SPNS1, SPNS2, SPOCK1, SPOCK2, SPON2, SPOP, SPOPL, SPOUT1, SPP1, SPPL2A, SPPL3, SPR, SPRED1, SPRED2, SPRING1, SPRR3, SPRTN,
SPRY1, SPRY2, SPRY3, SPRY4, SPRYD3, SPRYD4, SPRYD7, SPSB1, SPSB3, SPSB4, SPTA1, SPTAN1, SPTB, SPTBN1, SPTBN4, SPTLC1, SPTLC2, SPTLC3, SPTSSA, SPTY2D1, SPX, SPZ1, SQLE, SQOR, SQSTM1,
SRA1, SRARP, SRBD1, SRC, SRCAP, SRCIN1, SRD5A1, SRD5A3, SREBF1, SREBF2, SREK1, SREK1IP1, SRF, SRFBP1, SRGAP2, SRGAP3, SRGN, SRI, SRL, SRM, SRMS, SRP14, SRP19, SRP54, SRP68,
SRP72, SRPK1, SRPK2, SRPK3, SRPRA, SRPRB, SRPX, SRPX2, SRR, SRRD, SRRM1, SRRM2, SRRM3, SRRM4, SRRM5, SRRT, SRSF1, SRSF10, SRSF11, SRSF2, SRSF3, SRSF4, SRSF5, SRSF6, SRSF7,
SRSF9, SS18, SS18L1, SS18L2, SSB, SSBP1, SSBP2, SSBP3, SSBP4, SSC4D, SSC5D, SSH1, SSH2, SSH3, SSMEM1, SSNA1, SSPN, SSR1, SSR2, SSR3, SSR4, SSRP1, SSTR2, SSTR3, SSTR4,
SSU72, SSUH2, SSX1, SSX2, SSX2B, SSX2IP, SSX3, SSX4, SSX5, ST13, ST18, ST20, ST3GAL1, ST3GAL2, ST3GAL3, ST3GAL4, ST3GAL5, ST3GAL6, ST6GAL1, ST6GALNAC1, ST6GALNAC2, ST6GALNAC3, ST6GALNAC4, ST6GALNAC6, ST7,
ST7-OT4, ST7L, ST8SIA1, ST8SIA2, ST8SIA4, ST8SIA5, ST8SIA6, STAB1, STAB2, STAC, STAG1, STAG2, STAG3, STAM, STAM2, STAMBP, STAMBPL1, STAP1, STAP2, STAR, STARD10, STARD13, STARD3, STARD3NL, STARD4,
STARD5, STARD6, STARD7, STARD8, STARD9, STAT1, STAT2, STAT3, STAT4, STAT5A, STAT5B, STAT6, STATH, STAU1, STAU2, STBD1, STC1, STC2, STEAP1, STEAP2, STEAP3, STEAP4, STEEP1, STIM1, STIM2,
STING1, STIP1, STK10, STK11, STK11IP, STK16, STK17A, STK17B, STK25, STK26, STK32A, STK32B, STK32C, STK33, STK35, STK36, STK38, STK38L, STK39, STK4, STK40, STMN1, STMN3, STMN4, STN1,
STOM, STOML1, STOML2, STOML3, STON1, STON2, STOX1, STOX2, STPG1, STPG3, STRA13, STRA6, STRA8, STRADB, STRAP, STRBP, STRC, STRIP1, STRIP2, STRN, STRN3, STRN4, STS, STT3A, STT3B,
STUB1, STX10, STX11, STX12, STX16, STX17, STX18, STX19, STX1A, STX2, STX3, STX4, STX5, STX6, STX7, STX8, STXBP1, STXBP2, STXBP3, STXBP4, STXBP5, STXBP6, STYX, STYXL1, STYXL2,
SUB1, SUCLA2, SUCLG1, SUCLG2, SUCO, SUDS3, SUFU, SUGCT, SUGP1, SUGP2, SUGT1, SULF1, SULF2, SULT1A1, SULT1A2, SULT1A4, SULT1C2, SULT1C3, SULT1C4, SULT1E1, SULT2B1, SUMF1, SUMF2, SUMO1, SUMO2,
SUMO3, SUMO4, SUN2, SUN3, SUOX, SUPT16H, SUPT20H, SUPT3H, SUPT4H1, SUPT5H, SUPT6H, SUPT7L, SUPV3L1, SURF1, SURF2, SURF4, SURF6, SUSD1, SUSD2, SUSD3, SUSD4, SUSD5, SUSD6, SUV39H1, SUV39H2,
SUZ12, SV2B, SV2C, SVBP, SVEP1, SVIL, SVIP, SVOP, SVOPL, SWAP70, SWI5, SWSAP1, SWT1, SYAP1, SYBU, SYCE1, SYCE3, SYCN, SYCP2L, SYDE1, SYDE2, SYF2, SYK, SYMPK, SYN1,
SYN3, SYNC, SYNCRIP, SYNDIG1, SYNDIG1L, SYNE1, SYNE2, SYNE3, SYNGR1, SYNGR2, SYNGR3, SYNGR4, SYNJ1, SYNJ2, SYNJ2BP, SYNM, SYNPO, SYNPO2, SYNPO2L, SYNPR, SYNRG, SYP, SYPL1, SYPL2, SYT1,
SYT10, SYT11, SYT12, SYT13, SYT15, SYT16, SYT17, SYT2, SYT4, SYT5, SYT6, SYT7, SYT8, SYT9, SYTL2, SYTL3, SYTL4, SYVN1, SZRD1, SZT2, TAAR1, TAAR5, TAB1, TAB2, TAB3,
TAC1, TAC3, TACC1, TACC2, TACC3, TACO1, TACR2, TACR3, TADA1, TADA2A, TADA2B, TADA3, TAF1, TAF10, TAF11, TAF12, TAF13, TAF15, TAF1A, TAF1B, TAF1C, TAF1D, TAF1L, TAF2, TAF3,
TAF4, TAF4B, TAF5, TAF5L, TAF6, TAF6L, TAF7, TAF8, TAF9B, TAFA1, TAFA2, TAFA5, TAFAZZIN, TAGAP, TAGLN, TAGLN2, TAGLN3, TAL1, TAL2, TALDO1, TAMALIN, TAMM41, TANC1, TANC2, TANGO2,
TANGO6, TANK, TAOK1, TAOK2, TAOK3, TAPBPL, TAPT1, TARBP1, TARBP2, TARDBP, TARM1, TARS1, TARS2, TARS3, TAS1R1, TAS2R39, TAS2R42, TAS2R60, TASOR, TASOR2, TASP1, TATDN1, TATDN2, TATDN3, TAX1BP1,
TAX1BP3, TBC1D1, TBC1D10B, TBC1D10C, TBC1D12, TBC1D13, TBC1D14, TBC1D15, TBC1D16, TBC1D17, TBC1D19, TBC1D20, TBC1D21, TBC1D22A, TBC1D22B, TBC1D23, TBC1D24, TBC1D25, TBC1D26, TBC1D28, TBC1D2B, TBC1D3, TBC1D30, TBC1D31, TBC1D3B,
TBC1D3C, TBC1D3F, TBC1D3H, TBC1D4, TBC1D5, TBC1D7, TBC1D8, TBC1D8B, TBC1D9, TBC1D9B, TBCA, TBCB, TBCC, TBCCD1, TBCD, TBCE, TBCEL, TBCK, TBK1, TBKBP1, TBL1X, TBL1XR1, TBL1Y, TBL2, TBL3,
TBP, TBPL1, TBPL2, TBR1, TBX10, TBX18, TBX19, TBX2, TBX20, TBX21, TBX22, TBX3, TBX4, TBX5, TBXA2R, TBXAS1, TC2N, TCAF1, TCAF2, TCAIM, TCAP, TCEA1, TCEA2, TCEA3, TCEAL1,
TCEAL2, TCEAL3, TCEAL4, TCEAL5, TCEAL6, TCEAL7, TCEAL8, TCEAL9, TCEANC, TCEANC2, TCERG1, TCF12, TCF15, TCF19, TCF20, TCF21, TCF23, TCF25, TCF3, TCF4, TCF7, TCF7L1, TCF7L2, TCFL5, TCHH,
TCHP, TCIM, TCIRG1, TCL1B, TCN2, TCOF1, TCP1, TCP10L2, TCP11L1, TCP11L2, TCTA, TCTN1, TCTN2, TCTN3, TDG, TDO2, TDP1, TDP2, TDRD1, TDRD10, TDRD3, TDRD5, TDRD7, TDRD9, TDRKH,
TDRP, TEAD1, TEAD2, TEAD3, TEAD4, TEC, TECPR1, TECPR2, TECR, TECRL, TECTA, TEDC1, TEF, TEFM, TEK, TEKT2, TEKT3, TEKT4, TEKTIP1, TELO2, TENM1, TENM2, TENM3, TENT2, TENT4A,
TENT4B, TENT5A, TENT5B, TENT5C, TEP1, TEPSIN, TERB2, TERF1, TERF2, TERF2IP, TES, TESC, TESK1, TESK2, TESMIN, TET1, TET2, TET3, TEX10, TEX13B, TEX2, TEX22, TEX26, TEX261, TEX264,
TEX29, TEX30, TEX35, TEX47, TEX56P, TEX9, TF, TFAM, TFAP2A, TFAP2B, TFAP2D, TFAP4, TFB1M, TFB2M, TFCP2, TFDP1, TFDP2, TFE3, TFEB, TFEC, TFF3, TFG, TFIP11, TFPI, TFPI2,
TFPT, TFR2, TFRC, TG, TGDS, TGFA, TGFB1, TGFB1I1, TGFB2, TGFB3, TGFBI, TGFBR1, TGFBR2, TGFBR3, TGFBRAP1, TGIF1, TGIF2, TGIF2LY, TGM1, TGM2, TGM4, TGM5, TGM6, TGOLN2, TGS1,
THADA, THAP1, THAP10, THAP11, THAP12, THAP2, THAP3, THAP4, THAP5, THAP6, THAP7, THAP8, THAP9, THBD, THBS1, THBS2, THBS3, THBS4, THEM4, THEM6, THEMIS, THEMIS2, THG1L, THNSL1, THNSL2,
THOC1, THOC2, THOC3, THOC5, THOC6, THOC7, THOP1, THRA, THRAP3, THRB, THRSP, THSD1, THSD4, THSD7B, THUMPD1, THUMPD2, THUMPD3, THY1, THYN1, TIA1, TIAL1, TIAM1, TIAM2, TICAM1, TIE1,
TIFA, TIGAR, TIGD1, TIGD2, TIGD3, TIGD4, TIGD6, TIGD7, TIMCC, TIMD4, TIMELESS, TIMM10, TIMM10B, TIMM13, TIMM17A, TIMM17B, TIMM21, TIMM22, TIMM23B, TIMM29, TIMM44, TIMM50, TIMM8A, TIMM8B, TIMM9,
TIMMDC1, TIMP1, TIMP2, TIMP3, TIMP4, TINAGL1, TINF2, TIPARP, TIPE1, TIPE2, TIPE3, TIPIN, TIPRL, TIRAP, TJAP1, TJP1, TJP2, TJP3, TK2, TKFC, TKT, TKTL1, TLCD1, TLCD3A, TLCD3B,
TLCD4, TLCD5, TLE1, TLE2, TLE3, TLE4, TLE5, TLK1, TLK2, TLL2, TLN1, TLN2, TLNRD1, TLR1, TLR3, TLR4, TLR5, TLR7, TLR9, TM2D1, TM2D2, TM2D3, TM4SF1, TM4SF18, TM4SF5,
TM6SF1, TM7SF2, TM7SF3, TM9SF1, TM9SF2, TM9SF3, TM9SF4, TMA16, TMA7, TMBIM1, TMBIM4, TMBIM6, TMC1, TMC2, TMC3, TMC4, TMC5, TMC6, TMC7, TMC8, TMCC1, TMCC2, TMCC3, TMCO1, TMCO4,
TMCO6, TMED1, TMED10, TMED2, TMED3, TMED4, TMED5, TMED6, TMED8, TMED9, TMEFF2, TMEM100, TMEM101, TMEM102, TMEM106A, TMEM106B, TMEM106C, TMEM107, TMEM108, TMEM109, TMEM11, TMEM114, TMEM115, TMEM116, TMEM117,
TMEM119, TMEM120B, TMEM123, TMEM126A, TMEM126B, TMEM127, TMEM128, TMEM129, TMEM130, TMEM131, TMEM131L, TMEM132A, TMEM132C, TMEM134, TMEM135, TMEM138, TMEM139, TMEM140, TMEM141, TMEM143, TMEM144, TMEM147, TMEM14A, TMEM14B, TMEM14C,
TMEM150A, TMEM150C, TMEM151B, TMEM154, TMEM156, TMEM160, TMEM161A, TMEM161B, TMEM163, TMEM164, TMEM165, TMEM167A, TMEM167B, TMEM168, TMEM17, TMEM170A, TMEM170B, TMEM171, TMEM175, TMEM176A, TMEM176B, TMEM177, TMEM178A, TMEM179B, TMEM18,
TMEM181, TMEM182, TMEM183A, TMEM184B, TMEM184C, TMEM185A, TMEM186, TMEM187, TMEM190, TMEM192, TMEM196, TMEM200A, TMEM200C, TMEM201, TMEM202, TMEM203, TMEM204, TMEM205, TMEM208, TMEM209, TMEM214, TMEM215, TMEM216, TMEM218, TMEM219,
TMEM220, TMEM222, TMEM223, TMEM225, TMEM229B, TMEM230, TMEM231, TMEM232, TMEM233, TMEM234, TMEM235, TMEM237, TMEM242, TMEM243, TMEM245, TMEM248, TMEM25, TMEM252, TMEM254, TMEM255A, TMEM255B, TMEM256, TMEM258, TMEM259, TMEM26,
TMEM260, TMEM263, TMEM266, TMEM267, TMEM268, TMEM273, TMEM31, TMEM33, TMEM35B, TMEM37, TMEM38A, TMEM38B, TMEM39A, TMEM39B, TMEM40, TMEM41A, TMEM41B, TMEM42, TMEM43, TMEM44, TMEM45A, TMEM45B, TMEM47, TMEM50A, TMEM50B,
TMEM51, TMEM52, TMEM52B, TMEM53, TMEM54, TMEM59, TMEM59L, TMEM60, TMEM61, TMEM62, TMEM63A, TMEM63B, TMEM63C, TMEM64, TMEM65, TMEM67, TMEM68, TMEM69, TMEM70, TMEM71, TMEM74, TMEM74B, TMEM79, TMEM80, TMEM82,
TMEM86A, TMEM87A, TMEM87B, TMEM88, TMEM8B, TMEM9, TMEM94, TMEM97, TMEM98, TMEM9B, TMF1, TMIGD1, TMLHE, TMOD1, TMOD2, TMOD3, TMPO, TMPPE, TMPRSS11B, TMPRSS11D, TMPRSS11F, TMPRSS12, TMPRSS15, TMPRSS2, TMPRSS3,
TMPRSS4, TMPRSS7, TMSB10, TMSB4X, TMT1A, TMT1B, TMTC1, TMTC2, TMTC3, TMTC4, TMUB1, TMUB2, TMX1, TMX2, TMX3, TMX4, TNC, TNFAIP1, TNFAIP2, TNFAIP3, TNFAIP6, TNFAIP8, TNFRSF10A, TNFRSF10B, TNFRSF10C,
TNFRSF10D, TNFRSF11A, TNFRSF11B, TNFRSF12A, TNFRSF13B, TNFRSF14, TNFRSF17, TNFRSF19, TNFRSF1A, TNFRSF1B, TNFRSF21, TNFRSF25, TNFRSF4, TNFRSF9, TNFSF10, TNFSF12, TNFSF13B, TNFSF14, TNFSF15, TNFSF18, TNFSF4, TNFSF9, TNIK, TNIP1, TNIP2,
TNIP3, TNK1, TNK2, TNKS, TNKS2, TNMD, TNNC1, TNNC2, TNNI1, TNNI2, TNNI3, TNNI3K, TNNT1, TNNT2, TNNT3, TNPO1, TNPO2, TNPO3, TNR, TNRC18, TNRC6A, TNRC6C, TNS1, TNS2, TNS3,
TNS4, TOB1, TOB2, TOE1, TOGARAM1, TOGARAM2, TOLLIP, TOM1, TOM1L1, TOM1L2, TOMM20, TOMM20L, TOMM22, TOMM34, TOMM40, TOMM40L, TOMM5, TOMM6, TOMM7, TOMM70, TONSL, TOP1, TOP1MT, TOP2B, TOP3A,
TOP6BL, TOPAZ1, TOPBP1, TOPORS, TOR1A, TOR1AIP1, TOR1AIP2, TOR1B, TOR2A, TOR3A, TOR4A, TOX4, TP53, TP53AIP1, TP53BP1, TP53BP2, TP53I11, TP53I13, TP53I3, TP53INP1, TP53INP2, TP53RK, TP63, TP73, TPBG,
TPCN1, TPCN2, TPD52, TPD52L1, TPD52L2, TPD52L3, TPGS2, TPH1, TPH2, TPI1, TPK1, TPM1, TPM2, TPM3, TPM4, TPMT, TPO, TPP1, TPP2, TPPP, TPPP3, TPR, TPRA1, TPRG1, TPRG1L,
TPRKB, TPRN, TPRX1, TPSAB1, TPST1, TPST2, TPT1, TRA2A, TRA2B, TRABD, TRABD2A, TRADD, TRAF1, TRAF2, TRAF3, TRAF3IP2, TRAF3IP3, TRAF4, TRAF5, TRAF6, TRAF7, TRAFD1, TRAIP, TRAK1, TRAK2,
TRAM1, TRAM2, TRANK1, TRAP1, TRAPPC1, TRAPPC10, TRAPPC11, TRAPPC12, TRAPPC13, TRAPPC14, TRAPPC2, TRAPPC2L, TRAPPC3, TRAPPC4, TRAPPC5, TRAPPC6A, TRAPPC6B, TRAPPC8, TRAPPC9, TRARG1, TRDMT1, TRDN, TREM1, TREM2, TREML1,
TREML2, TREML4, TREX1, TRIAP1, TRIB1, TRIB2, TRIM11, TRIM13, TRIM14, TRIM16L, TRIM17, TRIM2, TRIM21, TRIM22, TRIM23, TRIM24, TRIM25, TRIM28, TRIM3, TRIM32, TRIM33, TRIM35, TRIM36, TRIM37, TRIM38,
TRIM41, TRIM43, TRIM44, TRIM45, TRIM46, TRIM47, TRIM49C, TRIM5, TRIM51, TRIM52, TRIM54, TRIM55, TRIM56, TRIM58, TRIM59, TRIM60, TRIM61, TRIM62, TRIM63, TRIM64C, TRIM65, TRIM66, TRIM67, TRIM68, TRIM69,
TRIM7, TRIM71, TRIM73, TRIM8, TRIML1, TRIML2, TRIO, TRIOBP, TRIP10, TRIP11, TRIP12, TRIP13, TRIP4, TRIP6, TRIQK, TRIR, TRIT1, TRMO, TRMT1, TRMT10A, TRMT10B, TRMT10C, TRMT11, TRMT112, TRMT13,
TRMT1L, TRMT2A, TRMT2B, TRMT44, TRMT5, TRMT6, TRMT61A, TRMT61B, TRMT9B, TRMU, TRNAU1AP, TRNT1, TRO, TROAP, TRPA1, TRPC1, TRPC4AP, TRPC6, TRPC7, TRPM1, TRPM2, TRPM4, TRPM5, TRPM6, TRPM7,
TRPM8, TRPS1, TRPT1, TRPV2, TRPV4, TRRAP, TRUB1, TRUB2, TSACC, TSC1, TSC2, TSC22D1, TSC22D2, TSC22D3, TSC22D4, TSEN15, TSEN2, TSEN34, TSEN54, TSFM, TSG101, TSGA10, TSGA13, TSHR, TSHZ1,
TSHZ2, TSHZ3, TSKS, TSKU, TSLIG1, TSLIG2, TSLIG3A, TSLIG3B, TSLIG3C, TSLP, TSN, TSNARE1, TSNAX, TSNAXIP1, TSPAN11, TSPAN12, TSPAN13, TSPAN14, TSPAN15, TSPAN16, TSPAN17, TSPAN18, TSPAN19, TSPAN2, TSPAN3,
TSPAN31, TSPAN32, TSPAN33, TSPAN4, TSPAN5, TSPAN6, TSPAN7, TSPAN9, TSPEAR, TSPO, TSPOAP1, TSPYL1, TSPYL2, TSPYL4, TSR1, TSR2, TSR3, TSSC4, TSSK3, TST, TSTD1, TSTD2, TTBK2, TTC1, TTC12,
TTC13, TTC14, TTC16, TTC17, TTC19, TTC21A, TTC21B, TTC22, TTC23, TTC23L, TTC24, TTC27, TTC28, TTC3, TTC31, TTC32, TTC33, TTC38, TTC39A, TTC39C, TTC4, TTC5, TTC7A, TTC7B, TTC8,
TTC9, TTC9B, TTC9C, TTF1, TTF2, TTI1, TTI2, TTK, TTL, TTLL1, TTLL10, TTLL11, TTLL12, TTLL13, TTLL2, TTLL4, TTLL5, TTLL6, TTLL7, TTLL8, TTLL9, TTN, TTPAL, TTR, TTYH1,
TTYH2, TTYH3, TUB, TUBA1A, TUBA1B, TUBA1C, TUBA3C, TUBA3E, TUBA4A, TUBA8, TUBAL3, TUBB2A, TUBB2B, TUBB4A, TUBB4B, TUBB6, TUBD1, TUBE1, TUBG1, TUBG2, TUBGCP2, TUBGCP3, TUBGCP4, TUBGCP5, TUBGCP6,
TUFM, TUFT1, TULP2, TULP3, TULP4, TUSC1, TUSC2, TUSC3, TUT4, TUT7, TVP23A, TWF1, TWF2, TWIST1, TWNK, TWSG1, TXLNA, TXLNB, TXLNG, TXN, TXN2, TXNDC11, TXNDC12, TXNDC15, TXNDC16,
TXNDC17, TXNDC2, TXNDC5, TXNDC9, TXNIP, TXNL1, TXNL4A, TXNL4B, TXNRD1, TXNRD2, TXNRD3, TYK2, TYMP, TYMS, TYRO3, TYROBP, TYRP1, TYSND1, TYW1, TYW2, TYW3, TYW5, U2AF1, U2AF1L4, U2AF2,
U2SURP, UACA, UAP1, UAP1L1, UBA1, UBA2, UBA3, UBA5, UBA52, UBA6, UBA7, UBAC1, UBAC2, UBALD1, UBALD2, UBAP1, UBAP2, UBAP2L, UBASH3A, UBASH3B, UBB, UBC, UBE2A, UBE2B, UBE2C,
UBE2D1, UBE2D2, UBE2D4, UBE2E1, UBE2E2, UBE2E3, UBE2F, UBE2G1, UBE2H, UBE2I, UBE2J1, UBE2J2, UBE2K, UBE2L3, UBE2L6, UBE2M, UBE2N, UBE2NL, UBE2O, UBE2Q1, UBE2Q2, UBE2QL1, UBE2R2, UBE2S, UBE2T,
UBE2U, UBE2V2, UBE2W, UBE2Z, UBE3A, UBE3B, UBE3C, UBE3D, UBE4A, UBE4B, UBFD1, UBIAD1, UBL3, UBL4A, UBL4B, UBL5, UBL7, UBLCP1, UBN1, UBN2, UBOX5, UBP1, UBQLN1, UBQLN2, UBQLN3,
UBQLN4, UBR1, UBR2, UBR3, UBR4, UBR5, UBR7, UBTD1, UBTD2, UBTF, UBXN1, UBXN10, UBXN11, UBXN2A, UBXN2B, UBXN4, UBXN6, UBXN7, UCHL1, UCHL3, UCHL5, UCK1, UCK2, UCKL1, UCMA,
UCN, UCN3, UCP1, UCP2, UEVLD, UFC1, UFD1, UFL1, UFM1, UFSP1, UFSP2, UGCG, UGDH, UGGT1, UGGT2, UGP2, UGT2A1, UGT2A3, UGT2B10, UGT2B11, UGT2B15, UGT2B17, UGT2B28, UGT2B4, UGT2B7,
UGT3A1, UGT8, UHMK1, UHRF2, UIMC1, ULBP1, ULK1, ULK2, ULK3, ULK4, UMODL1-AS1, UMPS, UNC119, UNC119B, UNC13B, UNC13C, UNC13D, UNC45A, UNC45B, UNC50, UNC5B, UNC5C, UNC5CL, UNC5D, UNC93A,
UNC93B1, UNG, UNK, UPF1, UPF2, UPF3A, UPF3B, UPK2, UPK3A, UPP1, UPRT, UQCC1, UQCC2, UQCC3, UQCC4, UQCC5, UQCC6, UQCR10, UQCR11, UQCRB, UQCRC1, UQCRC2, UQCRFS1, UQCRH, UQCRQ,
URB1, URB2, URGCP, URI1, URM1, UROC1, UROD, UROS, USB1, USE1, USF1, USF2, USF3, USH1C, USH1G, USHBP1, USO1, USP1, USP10, USP11, USP12, USP13, USP14, USP15, USP16,
USP17L10, USP17L13, USP17L15, USP17L18, USP17L2, USP17L20, USP17L21, USP18, USP19, USP2, USP20, USP21, USP22, USP24, USP25, USP28, USP29, USP3, USP30, USP31, USP32, USP33, USP34, USP35, USP36,
USP37, USP38, USP39, USP4, USP40, USP42, USP43, USP44, USP45, USP46, USP47, USP48, USP49, USP5, USP50, USP53, USP54, USP6, USP6NL, USP7, USP8, USP9X, USP9Y, USPL1, UST,
UTP11, UTP14A, UTP14C, UTP15, UTP18, UTP20, UTP23, UTP25, UTP3, UTP4, UTP6, UTRN, UTS2, UTS2B, UVRAG, UVSSA, UXS1, UXT, VAC14, VAMP1, VAMP2, VAMP3, VAMP4, VAMP5, VAMP7,
VAMP8, VANGL1, VANGL2, VAPA, VAPB, VASH1, VASH2, VASN, VASP, VAT1, VAT1L, VAV1, VAV2, VBP1, VCAM1, VCAN, VCF1, VCF2, VCL, VCP, VCPIP1, VCPKMT, VCX2, VDAC1, VDAC2,
VDAC3, VEGFA, VEGFB, VEGFC, VEGFD, VENTX, VEPH1, VEZF1, VEZT, VGF, VGLL1, VGLL2, VGLL4, VHL, VIL1, VILL, VIM, VIP, VIPAS39, VIPR1, VIPR2, VIRMA, VIT, VKORC1, VKORC1L1,
VLDLR, VMA12, VMA21, VMA22, VMAC, VMO1, VMP1, VNN1, VNN3P, VOPP1, VPREB3, VPS13A, VPS13B, VPS13C, VPS13D, VPS16, VPS18, VPS25, VPS26A, VPS26B, VPS26C, VPS28, VPS29, VPS33A, VPS33B,
VPS35, VPS35L, VPS36, VPS37A, VPS37B, VPS37C, VPS37D, VPS39, VPS41, VPS45, VPS4A, VPS4B, VPS50, VPS51, VPS53, VPS54, VPS72, VPS8, VPS9D1, VRK1, VRK2, VRK3, VRTN, VSIG1, VSIG10,
VSIG4, VSIG8, VSIR, VSNL1, VSTM1, VSTM2A, VSTM2L, VSTM4, VSTM5, VSX2, VTA1, VTCN1, VTI1A, VTI1B, VWA1, VWA2, VWA3A, VWA3B, VWA5A, VWA5B1, VWA5B2, VWA8, VWC2, VWC2L, VWCE,
VWDE, VWF, VXN, WAC, WAPL, WARS1, WARS2, WAS, WASF1, WASF2, WASF3, WASH4P, WASHC2A, WASHC3, WASHC4, WASHC5, WASL, WBP1, WBP11, WBP1L, WBP2, WBP4, WDCP, WDFY1, WDFY2,
WDFY3, WDFY4, WDPCP, WDR1, WDR11, WDR12, WDR13, WDR17, WDR18, WDR19, WDR20, WDR24, WDR25, WDR26, WDR27, WDR3, WDR31, WDR33, WDR35, WDR36, WDR37, WDR38, WDR4, WDR41, WDR43,
WDR44, WDR45B, WDR46, WDR47, WDR48, WDR49, WDR5, WDR53, WDR54, WDR55, WDR59, WDR5B, WDR6, WDR62, WDR64, WDR7, WDR70, WDR72, WDR73, WDR74, WDR75, WDR76, WDR77, WDR81, WDR82,
WDR83, WDR83OS, WDR86, WDR87, WDR88, WDR89, WDR90, WDR91, WDR93, WDSUB1, WDTC1, WEE1, WEE2, WFDC1, WFDC10A, WFDC10B, WFDC2, WFDC3, WFDC5, WFDC8, WFDC9, WFIKKN1, WFIKKN2, WFS1, WHAMM,
WHRN, WIF1, WIPF1, WIPF2, WIPF3, WIPI1, WIPI2, WIZ, WLS, WNK1, WNK2, WNK3, WNK4, WNT10A, WNT11, WNT16, WNT2, WNT2B, WNT6, WNT7A, WNT7B, WNT8A, WNT9A, WNT9B, WRAP53,
WRAP73, WRN, WRNIP1, WSB1, WSB2, WSCD1, WSCD2, WT1, WTAP, WTIP, WWC1, WWC2, WWC3, WWOX, WWP1, WWP2, WWTR1, XAB2, XAF1, XAGE2, XAGE3, XAGE5, XBP1, XCR1, XG,
XIAP, XIRP1, XIRP2, XK, XKR3, XKR4, XKR6, XKR8, XKR9, XKRX, XPA, XPC, XPNPEP1, XPNPEP2, XPNPEP3, XPO1, XPO4, XPO5, XPO6, XPO7, XPOT, XPR1, XRCC1, XRCC3, XRCC4,
XRCC5, XRCC6, XRN1, XRN2, XRRA1, XTBD1, XXYLT1, XYLB, XYLT1, XYLT2, YAE1, YAF2, YAP1, YARS1, YARS2, YBEY, YBX1, YBX3, YEATS2, YEATS4, YES1, YG018, YI025, YIF1A, YIF1B,
YIPF1, YIPF2, YIPF3, YIPF4, YIPF5, YIPF6, YIPF7, YJU2, YJU2B, YK004, YK019, YKT6, YLPM1, YME1L1, YO026, YOD1, YP010, YP021, YPEL1, YPEL2, YPEL3, YPEL4, YPEL5, YQ037, YRDC,
YS003, YT011, YTHDC1, YTHDC2, YTHDF1, YTHDF2, YWHAB, YWHAE, YWHAG, YWHAH, YWHAQ, YWHAZ, YY1, YY1AP1, YY2, ZAP70, ZAR1L, ZBED1, ZBED10P, ZBED11, ZBED3, ZBED4, ZBED5, ZBED8, ZBED8L,
ZBTB1, ZBTB10, ZBTB11, ZBTB14, ZBTB16, ZBTB17, ZBTB18, ZBTB2, ZBTB20, ZBTB21, ZBTB24, ZBTB25, ZBTB26, ZBTB3, ZBTB32, ZBTB33, ZBTB34, ZBTB35, ZBTB37, ZBTB38, ZBTB39, ZBTB4, ZBTB40, ZBTB41, ZBTB42,
ZBTB43, ZBTB44, ZBTB45, ZBTB46, ZBTB47, ZBTB48, ZBTB49, ZBTB5, ZBTB6, ZBTB7A, ZBTB7B, ZBTB8A, ZC2HC1A, ZC2HC1B, ZC2HC1C, ZC3H10, ZC3H11A, ZC3H11D, ZC3H12A, ZC3H12C, ZC3H12D, ZC3H13, ZC3H14, ZC3H15, ZC3H18,
ZC3H3, ZC3H4, ZC3H6, ZC3H7A, ZC3H7B, ZC3H8, ZC3HAV1, ZC3HAV1L, ZC3HC1, ZC4H2, ZCCHC10, ZCCHC12, ZCCHC14, ZCCHC17, ZCCHC2, ZCCHC24, ZCCHC3, ZCCHC4, ZCCHC7, ZCCHC8, ZCCHC9, ZCRB1, ZCWPW1, ZCWPW2, ZDBF2,
ZDHHC1, ZDHHC11, ZDHHC11B, ZDHHC12, ZDHHC13, ZDHHC14, ZDHHC15, ZDHHC16, ZDHHC17, ZDHHC18, ZDHHC2, ZDHHC20, ZDHHC21, ZDHHC23, ZDHHC24, ZDHHC3, ZDHHC4, ZDHHC5, ZDHHC6, ZDHHC7, ZDHHC8, ZDHHC9, ZEB1, ZEB2, ZER1,
ZFAND1, ZFAND2A, ZFAND2B, ZFAND3, ZFAND4, ZFAND5, ZFAND6, ZFAT, ZFC3H1, ZFHX2, ZFHX3, ZFHX4, ZFP1, ZFP14, ZFP28, ZFP3, ZFP30, ZFP36, ZFP36L1, ZFP36L2, ZFP41, ZFP42, ZFP62, ZFP64, ZFP69,
ZFP69B, ZFP82, ZFP90, ZFPL1, ZFPM1, ZFPM2, ZFR, ZFR2, ZFTRAF1, ZFX, ZFYVE1, ZFYVE16, ZFYVE19, ZFYVE21, ZFYVE26, ZFYVE27, ZFYVE28, ZFYVE9, ZG16, ZG16B, ZGLP1, ZGPAT, ZHX1, ZHX2, ZHX3,
ZIC3, ZIK1, ZIM3, ZKSCAN1, ZKSCAN2, ZKSCAN3, ZKSCAN4, ZKSCAN5, ZKSCAN7, ZKSCAN8, ZMAT1, ZMAT2, ZMAT3, ZMAT5, ZMIZ1, ZMIZ2, ZMPSTE24, ZMYM1, ZMYM2, ZMYM3, ZMYM4, ZMYM5, ZMYND10, ZMYND11, ZMYND12,
ZMYND19, ZMYND8, ZNF100, ZNF101, ZNF106, ZNF112, ZNF114, ZNF117, ZNF12, ZNF121, ZNF124, ZNF132, ZNF133, ZNF134, ZNF135, ZNF136, ZNF138, ZNF14, ZNF140, ZNF141, ZNF142, ZNF143, ZNF146, ZNF148, ZNF154,
ZNF155, ZNF157, ZNF16, ZNF160, ZNF165, ZNF169, ZNF17, ZNF174, ZNF175, ZNF177, ZNF18, ZNF180, ZNF181, ZNF182, ZNF184, ZNF185, ZNF189, ZNF195, ZNF197, ZNF2, ZNF200, ZNF202, ZNF205, ZNF207, ZNF208,
ZNF211, ZNF212, ZNF213, ZNF215, ZNF217, ZNF219, ZNF22, ZNF222, ZNF223, ZNF226, ZNF227, ZNF229, ZNF23, ZNF230, ZNF232, ZNF233, ZNF235, ZNF236, ZNF239, ZNF24, ZNF248, ZNF25, ZNF250, ZNF251, ZNF254,
ZNF256, ZNF263, ZNF264, ZNF266, ZNF267, ZNF268, ZNF273, ZNF274, ZNF275, ZNF276, ZNF277, ZNF28, ZNF280A, ZNF280B, ZNF280C, ZNF280D, ZNF281, ZNF282, ZNF286A, ZNF287, ZNF292, ZNF296, ZNF3, ZNF30, ZNF300,
ZNF302, ZNF304, ZNF317, ZNF318, ZNF319, ZNF32, ZNF320, ZNF322, ZNF324, ZNF326, ZNF329, ZNF331, ZNF333, ZNF335, ZNF337, ZNF33A, ZNF33B, ZNF34, ZNF343, ZNF345, ZNF346, ZNF347, ZNF35, ZNF354A, ZNF354B,
ZNF354C, ZNF358, ZNF362, ZNF366, ZNF367, ZNF37A, ZNF382, ZNF383, ZNF384, ZNF385A, ZNF385B, ZNF385D, ZNF391, ZNF394, ZNF395, ZNF396, ZNF397, ZNF398, ZNF404, ZNF407, ZNF408, ZNF41, ZNF410, ZNF414, ZNF415,
ZNF416, ZNF417, ZNF418, ZNF419, ZNF420, ZNF423, ZNF426, ZNF428, ZNF429, ZNF43, ZNF430, ZNF431, ZNF433, ZNF436, ZNF438, ZNF439, ZNF44, ZNF440, ZNF441, ZNF443, ZNF444, ZNF445, ZNF446, ZNF449, ZNF45,
ZNF451, ZNF454, ZNF460, ZNF461, ZNF462, ZNF467, ZNF468, ZNF470, ZNF471, ZNF473, ZNF474, ZNF48, ZNF480, ZNF483, ZNF485, ZNF487, ZNF488, ZNF490, ZNF493, ZNF496, ZNF497, ZNF500, ZNF501, ZNF502, ZNF503,
ZNF506, ZNF507, ZNF510, ZNF511, ZNF512, ZNF512B, ZNF513, ZNF514, ZNF516, ZNF517, ZNF518B, ZNF519, ZNF521, ZNF524, ZNF525, ZNF526, ZNF527, ZNF528, ZNF529, ZNF530, ZNF532, ZNF540, ZNF541, ZNF543, ZNF544,
ZNF546, ZNF547, ZNF548, ZNF549, ZNF550, ZNF551, ZNF552, ZNF554, ZNF555, ZNF557, ZNF558, ZNF559, ZNF561, ZNF562, ZNF563, ZNF565, ZNF566, ZNF567, ZNF568, ZNF569, ZNF57, ZNF570, ZNF572, ZNF573, ZNF574,
ZNF576, ZNF577, ZNF579, ZNF580, ZNF581, ZNF582, ZNF583, ZNF584, ZNF585A, ZNF585B, ZNF586, ZNF587, ZNF589, ZNF592, ZNF593, ZNF594, ZNF595, ZNF596, ZNF598, ZNF599, ZNF600, ZNF605, ZNF606, ZNF607, ZNF608,
ZNF609, ZNF610, ZNF611, ZNF613, ZNF614, ZNF615, ZNF616, ZNF618, ZNF619, ZNF620, ZNF621, ZNF622, ZNF623, ZNF624, ZNF626, ZNF627, ZNF629, ZNF630, ZNF638, ZNF639, ZNF641, ZNF644, ZNF646, ZNF648, ZNF649,
ZNF652, ZNF653, ZNF654, ZNF655, ZNF658, ZNF66, ZNF660, ZNF662, ZNF664, ZNF665, ZNF667, ZNF668, ZNF669, ZNF670, ZNF671, ZNF672, ZNF674, ZNF675, ZNF677, ZNF678, ZNF680, ZNF682, ZNF683, ZNF684, ZNF687,
ZNF688, ZNF689, ZNF69, ZNF691, ZNF692, ZNF695, ZNF696, ZNF697, ZNF7, ZNF70, ZNF700, ZNF701, ZNF703, ZNF704, ZNF706, ZNF707, ZNF708, ZNF709, ZNF71, ZNF710, ZNF711, ZNF717, ZNF721, ZNF736, ZNF738,
ZNF74, ZNF740, ZNF746, ZNF747, ZNF749, ZNF750, ZNF75A, ZNF75D, ZNF76, ZNF763, ZNF764, ZNF765, ZNF766, ZNF768, ZNF770, ZNF772, ZNF773, ZNF774, ZNF775, ZNF776, ZNF777, ZNF778, ZNF780A, ZNF780B, ZNF781,
ZNF782, ZNF783, ZNF784, ZNF785, ZNF787, ZNF789, ZNF79, ZNF790, ZNF791, ZNF792, ZNF793, ZNF799, ZNF8, ZNF80, ZNF800, ZNF804B, ZNF805, ZNF808, ZNF81, ZNF812P, ZNF813, ZNF814, ZNF816, ZNF821, ZNF823,
ZNF827, ZNF83, ZNF830, ZNF831, ZNF835, ZNF836, ZNF837, ZNF839, ZNF84, ZNF841, ZNF844, ZNF845, ZNF846, ZNF85, ZNF852, ZNF860, ZNF862, ZNF875, ZNF879, ZNF880, ZNF891, ZNF90, ZNF91, ZNF92, ZNFX1,
ZNG1A, ZNG1B, ZNG1E, ZNG1F, ZNHIT1, ZNHIT2, ZNHIT3, ZNHIT6, ZNRD2, ZNRF1, ZNRF2, ZNRF3, ZP1, ZP2, ZP3, ZP4, ZPR1, ZRANB1, ZRANB2, ZRANB3, ZRSR2, ZRSR2P1, ZSCAN12, ZSCAN16, ZSCAN18,
ZSCAN2, ZSCAN20, ZSCAN21, ZSCAN22, ZSCAN23, ZSCAN25, ZSCAN29, ZSCAN30, ZSCAN31, ZSCAN32, ZSCAN4, ZSCAN5A, ZSCAN5B, ZSCAN5C, ZSCAN9, ZSWIM1, ZSWIM2, ZSWIM3, ZSWIM4, ZSWIM5, ZSWIM6, ZSWIM7, ZSWIM8, ZUP1, ZW10,
ZWILCH, ZWINT, ZXDA, ZXDB, ZXDC, ZYG11B, ZYX, ZZEF1, ZZZ3

Set: Cardiac_muscle
